Organism: Homo sapiens
Source: Enrichr library PFOCR Pathways 2023
Set type: genes read from a pathway figure of a published paper
Resource: https://pfocr.wikipathways.org/

Genes (12):
- ADI1 (acireductone dioxygenase 1)
- AMD1 (adenosylmethionine decarboxylase 1)
- AMD1P2 (adenosylmethionine decarboxylase 1 pseudogene 2)
- AZIN1 (antizyme inhibitor 1)
- PAOX (polyamine oxidase)
- SAT1 (spermidine/spermine N1-acetyltransferase 1)
- SLC22A16 (solute carrier family 22 member 16)
- SLC3A2 (solute carrier family 3 member 2)
- SMOX (spermine oxidase)
- SMS (spermine synthase)
- SMS-PS
- SRM (spermidine synthase)

Gene list: PMC6487307 F1
Study: PMC6487307
